# Meier-Gorlin syndrome 9

Organism: Drosophila melanogaster
Source: Alliance of Genome Resources disease annotations
Evidence codes: IEA electronic annotation

A Meier-Gorlin syndrome that is characterized by short stature, microtia, and patellar hypoplasia or absence and that has material basis in homozygous or compound heterozygous mutation in the GINS3 gene on chromosome 16q21.

Associated genes (1):
- Psf3 (Partner of Sld Five 3): implicated via orthology, IEA based on GINS3 (Hsa)

Identifier: DOID:0051069
Synonyms: MGORS9
Parent terms: is a autosomal recessive disease; is a Meier-Gorlin syndrome
